Relations of Homo sapiens SOX2 in curated interaction databases, through Pathway Commons (part 2 of 2)

SOX2 interacts with MTA1 (IntAct/BioGRID) [PMID 21532573, 23667531]; MTA2 (BioGRID) [PMID 21532573]; MTA3 (IntAct/BioGRID) [PMID 23667531]; MTAP (BioGRID) [PMID 34732716]; MTCL2 (BioGRID) [PMID 34732716]; MTPAP (BioGRID) [PMID 34732716]; MTREX (IntAct/BioGRID) [PMID 23667531]; MTX2 (BioGRID) [PMID 34732716]; MYBL2 (IntAct/BioGRID) [PMID 35140242]; MYC (DIP) [PMID 24048479]; MYEF2 (IntAct/BioGRID) [PMID 21532573, 23667531, 34732716]; MYH10 (IntAct) [PMID 34591642]; MYH14 (BioGRID) [PMID 34732716]; MYL6B (BioGRID) [PMID 21280222]; MYO1B (BioGRID) [PMID 21280222]; MYO1C (BioGRID) [PMID 21280222]; MYO1E (BioGRID) [PMID 21280222]; MYO9A (BioGRID) [PMID 34732716]; MYO9B (BioGRID) [PMID 34732716]; NAA38 (IntAct) [PMID 23667531]; NAGK (BioGRID) [PMID 34732716]; NANOG (IntAct/BioGRID) [PMID 25702638, 26687479]; NAP1L1 (BioGRID) [PMID 34732716]; NAP1L4 (IntAct/BioGRID) [PMID 23667531]; NAPA (BioGRID) [PMID 34732716].
SOX2 interacts with NAT10 (BioGRID) [PMID 21280222]; NAV2 (BioGRID) [PMID 34732716]; NAV3 (BioGRID) [PMID 34732716]; NCAPD2 (IntAct/BioGRID) [PMID 23667531]; NCBP2 (BioGRID) [PMID 34732716]; NCCRP1 (BioGRID) [PMID 34732716]; NCL (BioGRID) [PMID 21280222]; NCOA2 (IntAct/BioGRID) [PMID 28794006, 35140242]; NCOA3 (IntAct/BioGRID) [PMID 28794006, 35140242]; NCOA6 (IntAct/BioGRID) [PMID 28794006, 35140242]; NCOR1 (IntAct/BioGRID) [PMID 21532573, 23667531, 28794006, 35140242]; NCOR2 (IntAct/BioGRID) [PMID 21532573, 28794006, 35140242]; NDUFS3 (BioGRID) [PMID 34732716]; NEU2 (BioGRID) [PMID 34732716]; NF2 (BioGRID) [PMID 34732716]; NFIA (IntAct/BioGRID) [PMID 28794006, 35140242]; NFIB (IntAct/BioGRID) [PMID 21532573, 28794006, 35140242]; NFIC (IntAct/BioGRID) [PMID 28794006, 35140242]; NFIX (BioGRID) [PMID 34732716, 35140242]; NHP2 (BioGRID) [PMID 21280222]; NIN (BioGRID) [PMID 34732716]; NIP7 (IntAct/BioGRID) [PMID 23667531, 35140242]; NIPBL (IntAct/BioGRID) [PMID 28794006, 35140242]; NKRF (BioGRID) [PMID 34732716]; NME2P1 (BioGRID) [PMID 34732716].
SOX2 interacts with NMNAT1 (BioGRID) [PMID 34732716]; NOC3L (IntAct/BioGRID) [PMID 35140242]; NOC4L (BioGRID) [PMID 34732716]; NOL11 (BioGRID) [PMID 34732716]; NOL9 (IntAct/BioGRID) [PMID 23667531]; NOM1 (IntAct/BioGRID) [PMID 23667531, 34732716]; NOP16 (BioGRID) [PMID 34732716]; NOP2 (IntAct/BioGRID) [PMID 34732716, 35140242]; NOP53 (IntAct/BioGRID) [PMID 35140242]; NOP56 (BioGRID) [PMID 34732716]; NOP58 (BioGRID) [PMID 21280222, 34732716]; NOS1 (BioGRID) [PMID 26607632]; NPEPPS (BioGRID) [PMID 34732716]; NPM1 (BioGRID) [PMID 21280222]; NQO1 (BioGRID) [PMID 34732716]; NR2C1 (IntAct/BioGRID) [PMID 28794006, 35140242]; NR2C2 (IntAct/BioGRID) [PMID 28794006, 35140242]; NR5A1 (HPRD) [PMID 12732652]; NRDC (BioGRID) [PMID 34732716]; NSD1 (BioGRID) [PMID 28794006]; NSF (BioGRID) [PMID 34732716]; NT5C3A (BioGRID) [PMID 34732716]; NT5E (BioGRID) [PMID 21280222]; NUB1 (BioGRID) [PMID 34732716]; NUBP2 (BioGRID) [PMID 34732716].
SOX2 interacts with NUDT16L1 (BioGRID) [PMID 34732716]; NUFIP2 (BioGRID) [PMID 21280222]; NUMB (BioGRID) [PMID 34732716]; NUP214 (IntAct/BioGRID) [PMID 23667531]; NUP93 (IntAct/BioGRID) [PMID 23667531]; NUSAP1 (BioGRID) [PMID 34732716]; OASL (IntAct/BioGRID) [PMID 34591642, 34732716]; OLA1 (IntAct/BioGRID) [PMID 23667531, 34732716]; OSBPL11 (IntAct/BioGRID) [PMID 23667531]; OTUD7B (BioGRID) [PMID 30405104]; OXCT1 (BioGRID) [PMID 34732716]; OXSM (IntAct/BioGRID) [PMID 26186194, 28514442]; P4HA1 (BioGRID) [PMID 34732716]; P4HA2 (BioGRID) [PMID 34732716]; P4HB (BioGRID) [PMID 34732716]; PABPC4 (BioGRID) [PMID 21280222]; PABPC4L (BioGRID) [PMID 34732716]; PABPN1 (BioGRID) [PMID 34732716]; PAF1 (IntAct/BioGRID) [PMID 23667531]; PAK1 (IntAct/BioGRID) [PMID 28514442, 33961781]; PAK2 (IntAct/BioGRID) [PMID 26186194, 28514442, 33961781]; PARK7 (BioGRID) [PMID 34732716]; PARL (BioGRID) [PMID 34732716]; PARP1 (IntAct/BioGRID) [PMID 21280222, 25702638]; PARP4 (BioGRID) [PMID 34732716].
SOX2 interacts with PARVA (IntAct/BioGRID) [PMID 23667531]; PATZ1 (IntAct/BioGRID) [PMID 23667531]; PAX5 (BioGRID) [PMID 35140242]; PAX6 (BioGRID) [PMID 12710953]; PAXIP1 (IntAct/BioGRID) [PMID 35140242]; PBRM1 (IntAct/BioGRID) [PMID 35140242]; PBX2 (IntAct/BioGRID) [PMID 23667531]; PBX4 (BioGRID) [PMID 34732716]; PCGF1 (IntAct/BioGRID) [PMID 28794006, 35140242]; PCMT1 (BioGRID) [PMID 34732716]; PCNT (BioGRID) [PMID 34732716]; PCNX3 (BioGRID) [PMID 34732716]; PDCD11 (IntAct/BioGRID) [PMID 34732716, 35140242]; PDE4D (BioGRID) [PMID 34732716]; PDIA3 (BioGRID) [PMID 34732716]; PDLIM1 (IntAct/BioGRID) [PMID 28514442, 33961781]; PEBP1 (BioGRID) [PMID 34732716]; PELP1 (IntAct/BioGRID) [PMID 23667531]; PES1 (BioGRID) [PMID 34732716]; PFKFB1 (BioGRID) [PMID 34732716]; PFKL (BioGRID) [PMID 34732716]; PFKP (IntAct/BioGRID) [PMID 23667531]; PGAP3 (BioGRID) [PMID 34732716]; PGD (BioGRID) [PMID 34732716]; PGK1 (BioGRID) [PMID 34732716].
SOX2 interacts with PGLS (BioGRID) [PMID 34732716]; PGM2 (BioGRID) [PMID 34732716]; PHAX (BioGRID) [PMID 34732716]; PHC2 (IntAct/BioGRID) [PMID 23667531]; PHC3 (IntAct/BioGRID) [PMID 23667531]; PHF10 (IntAct/BioGRID) [PMID 35140242]; PHF20L1 (BioGRID) [PMID 30089852, 30442713]; PHGDH (BioGRID) [PMID 34732716]; PI4KA (BioGRID) [PMID 34732716]; PIAS1 (IntAct/BioGRID) [PMID 23667531, 35140242]; PICALM (BioGRID) [PMID 26186194]; PITX1 (IntAct/BioGRID) [PMID 30713093, 35140242]; PKP3 (BioGRID) [PMID 34732716]; PKP4 (BioGRID) [PMID 34732716]; PLCD1 (BioGRID) [PMID 34732716]; PLCH1 (BioGRID) [PMID 34732716]; PLEC (IntAct) [PMID 34591642]; PLEKHG3 (BioGRID) [PMID 34732716]; PLEKHH3 (BioGRID) [PMID 34732716]; PLP2 (BioGRID) [PMID 34732716]; PLPBP (IntAct/BioGRID) [PMID 26186194, 28514442]; PLS1 (BioGRID) [PMID 34732716]; PLS3 (BioGRID) [PMID 34732716]; PMVK (BioGRID) [PMID 34732716]; PNO1 (BioGRID) [PMID 34732716].
SOX2 interacts with PNP (BioGRID) [PMID 34732716]; POF1B (BioGRID) [PMID 34732716]; POGZ (IntAct/BioGRID) [PMID 28794006, 35140242]; POLDIP2 (IntAct/BioGRID) [PMID 35140242]; POLDIP3 (IntAct/BioGRID) [PMID 35140242]; POLM (BioGRID) [PMID 34732716]; POLR2C (IntAct/BioGRID) [PMID 23667531]; POP1 (IntAct/BioGRID) [PMID 23667531]; POU2F1 (BIND/IntAct/BioGRID/HPRD) [PMID 12923055, 14559893, 28794006, 35140242]; POU5F1 (IntAct/DIP/BioGRID/HPRD) [PMID 12923055, 19736317, 23539445, 24048479, 25702638, 26687479 and 1 more]; PPAN (IntAct/BioGRID) [PMID 35140242]; PPFIBP2 (BioGRID) [PMID 34732716]; PPIA (BioGRID) [PMID 34732716]; PPIAL4A (BioGRID) [PMID 34732716]; PPIH (IntAct/BioGRID) [PMID 23667531]; PPL (BioGRID) [PMID 34732716]; PPP1R12A (BioGRID) [PMID 21280222]; PPP1R12C (BioGRID) [PMID 34732716]; PPP1R13L (BioGRID) [PMID 34732716]; PPP1R9B (BioGRID) [PMID 21280222]; PPP2R5C (IntAct/BioGRID) [PMID 23667531]; PPP2R5D (IntAct/BioGRID) [PMID 23667531]; PPP6R1 (IntAct/BioGRID) [PMID 23667531]; PPT1 (BioGRID) [PMID 34732716]; PRDX1 (BioGRID) [PMID 21280222].
SOX2 interacts with PRDX2 (BioGRID) [PMID 34732716]; PRDX6 (BioGRID) [PMID 34732716]; PREP (BioGRID) [PMID 34732716]; PRICKLE2 (BioGRID) [PMID 34732716]; PRKAR1A (IntAct/BioGRID) [PMID 23667531]; PRKAR2B (IntAct/BioGRID) [PMID 23667531]; PRKCD (BioGRID) [PMID 34732716]; PRKCI (IntAct) [PMID 24525231]; PRKRA (BioGRID) [PMID 34732716]; PROSER1 (IntAct/BioGRID) [PMID 35140242]; PRPF19 (BioGRID) [PMID 34732716]; PRPF4 (IntAct/BioGRID) [PMID 23667531]; PRPF8 (BioGRID) [PMID 34732716]; PRR11 (BioGRID) [PMID 34732716]; PRR12 (IntAct/BioGRID) [PMID 28794006, 35140242]; PRR14 (BioGRID) [PMID 34732716]; PRRC1 (BioGRID) [PMID 34732716]; PRRC2B (BioGRID) [PMID 34732716]; PRSS12 (BioGRID) [PMID 34732716]; PRSS23 (BioGRID) [PMID 34732716]; PRTFDC1 (IntAct/BioGRID) [PMID 26186194, 28514442]; PSIP1 (BioGRID) [PMID 34732716]; PSMA1 (BioGRID) [PMID 34732716]; PSMA4 (BioGRID) [PMID 34732716]; PSMA5 (BioGRID) [PMID 34732716].
SOX2 interacts with PSMA6 (BioGRID) [PMID 34732716]; PSMA7 (BioGRID) [PMID 34732716]; PSMA8 (BioGRID) [PMID 34732716]; PSMB1 (BioGRID) [PMID 34732716]; PSMB3 (BioGRID) [PMID 34732716]; PSMB4 (BioGRID) [PMID 34732716]; PSMC2 (BioGRID) [PMID 34732716]; PSMC3 (BioGRID) [PMID 34732716]; PSMC5 (BioGRID) [PMID 34732716]; PSMC6 (BioGRID) [PMID 34732716]; PSMD11 (BioGRID) [PMID 34732716]; PSMD12 (BioGRID) [PMID 34732716]; PSMD2 (BioGRID) [PMID 34732716]; PSMD3 (BioGRID) [PMID 34732716]; PSMD7 (BioGRID) [PMID 34732716]; PTBP1 (BioGRID) [PMID 21280222]; PTBP2 (BioGRID) [PMID 34732716]; PTBP3 (BioGRID) [PMID 34732716]; PTCD1 (BioGRID) [PMID 34732716]; PTCD3 (IntAct/BioGRID) [PMID 35140242]; PUF60 (BioGRID) [PMID 34732716]; PUM3 (IntAct/BioGRID) [PMID 35140242]; PWP1 (IntAct/BioGRID) [PMID 23667531, 34732716, 35140242]; PYGO2 (IntAct/BioGRID) [PMID 35140242]; PYM1 (BioGRID) [PMID 34732716].
SOX2 interacts with QARS1 (BioGRID) [PMID 34732716]; QDPR (BioGRID) [PMID 34732716]; QKI (BioGRID) [PMID 34732716]; QSER1 (IntAct/BioGRID) [PMID 23667531]; QSOX1 (BioGRID) [PMID 34732716]; RAB10 (BioGRID) [PMID 34732716]; RAB11A (BioGRID) [PMID 34732716]; RAB1A (BioGRID) [PMID 34732716]; RAB25 (BioGRID) [PMID 34732716]; RAB27B (BioGRID) [PMID 34732716]; RAB39A (BioGRID) [PMID 34732716]; RAB5A (BioGRID) [PMID 34732716]; RAB6A (BioGRID) [PMID 34732716]; RAB7A (BioGRID) [PMID 34732716]; RAB8A (BioGRID) [PMID 34732716]; RAC1 (BioGRID) [PMID 34732716]; RACK1 (BioGRID) [PMID 34732716]; RAD21 (IntAct/BioGRID) [PMID 35140242]; RAD23B (BioGRID) [PMID 21962512]; RAE1 (IntAct/BioGRID) [PMID 23667531]; RAI14 (BioGRID) [PMID 21280222]; RALY (IntAct/BioGRID) [PMID 23667531, 34732716]; RAN (BioGRID) [PMID 34732716]; RANBP10 (IntAct/BioGRID) [PMID 23667531]; RANBP9 (IntAct/BioGRID) [PMID 23667531].
SOX2 interacts with RANGAP1 (IntAct/BioGRID) [PMID 23667531]; RARA (BioGRID) [PMID 21280222]; RARS1 (BioGRID) [PMID 34732716]; RBBP4 (IntAct/BioGRID) [PMID 21532573, 23667531]; RBBP5 (IntAct/BioGRID) [PMID 30089852, 35140242]; RBBP7 (BioGRID) [PMID 21532573]; RBFOX1 (BioGRID) [PMID 34732716]; RBFOX2 (BioGRID) [PMID 34732716]; RBM14 (BioGRID) [PMID 21280222]; RBM15 (IntAct/BioGRID) [PMID 23667531]; RBM28 (IntAct/BioGRID) [PMID 35140242]; RBM34 (IntAct/BioGRID) [PMID 35140242]; RBM4 (IntAct/BioGRID) [PMID 23667531]; RBM5 (BioGRID) [PMID 34732716]; RBM7 (IntAct/BioGRID) [PMID 23667531, 34732716]; RBM8A (BioGRID) [PMID 34732716]; RBMS1 (BioGRID) [PMID 34732716]; RBMS2 (BioGRID) [PMID 34732716]; RBP1 (IntAct/BioGRID) [PMID 26186194, 28514442]; RBX1 (BioGRID) [PMID 30405104]; RCOR1 (BioGRID) [PMID 28794006]; RCOR3 (IntAct/BioGRID) [PMID 35140242]; REXO4 (IntAct/BioGRID) [PMID 35140242]; RFC1 (BioGRID) [PMID 21280222]; RFC2 (BioGRID) [PMID 34732716].
SOX2 interacts with RFC4 (BioGRID) [PMID 34732716]; RFC5 (BioGRID) [PMID 34732716]; RFX1 (IntAct/BioGRID) [PMID 23667531]; RFX3 (BioGRID) [PMID 21532573]; RGS17 (BioGRID) [PMID 34732716]; RHOA (BioGRID) [PMID 34732716]; RHOT1 (BioGRID) [PMID 34732716]; RLF (IntAct/BioGRID) [PMID 35140242]; RMND5A (IntAct/BioGRID) [PMID 23667531]; RMND5B (IntAct/BioGRID) [PMID 23667531]; RNASEH1 (IntAct) [PMID 23667531]; RNF2 (BioGRID) [PMID 28794006]; RNGTT (IntAct/BioGRID) [PMID 23667531]; RNH1 (BioGRID) [PMID 23667531, 34732716]; RPA1 (BioGRID) [PMID 34732716]; RPA2 (BioGRID) [PMID 34732716]; RPA3 (BioGRID) [PMID 34732716]; RPL11 (BioGRID) [PMID 21280222]; RPL12 (BioGRID) [PMID 21280222]; RPL13A (IntAct/BioGRID) [PMID 34732716, 35140242]; RPL15 (BioGRID) [PMID 34732716]; RPL18 (BioGRID) [PMID 21280222]; RPL18A (BioGRID) [PMID 21280222]; RPL19 (BioGRID) [PMID 34732716]; RPL24 (BioGRID) [PMID 21280222].
SOX2 interacts with RPL26 (BioGRID) [PMID 21280222]; RPL27 (BioGRID) [PMID 21280222]; RPL27A (BioGRID) [PMID 21280222]; RPL3 (BioGRID) [PMID 21280222]; RPL30 (BioGRID) [PMID 21280222]; RPL34 (BioGRID) [PMID 21280222, 34732716]; RPL35A (BioGRID) [PMID 21280222]; RPL36 (BioGRID) [PMID 34732716]; RPL39 (BioGRID) [PMID 35140242]; RPL4 (BioGRID) [PMID 21280222]; RPL5 (BioGRID) [PMID 34732716]; RPL6 (BioGRID) [PMID 34732716]; RPL7L1 (IntAct/BioGRID) [PMID 34732716, 35140242]; RPL8 (BioGRID) [PMID 21280222]; RPN1 (BioGRID) [PMID 34732716]; RPP30 (IntAct/BioGRID) [PMID 23667531]; RPS11 (IntAct/BioGRID) [PMID 21280222, 35140242]; RPS12 (BioGRID) [PMID 21280222]; RPS13 (BioGRID) [PMID 21280222]; RPS14 (BioGRID) [PMID 21280222]; RPS15 (BioGRID) [PMID 34732716]; RPS15A (BioGRID) [PMID 21280222]; RPS16 (BioGRID) [PMID 21280222]; RPS17 (BioGRID) [PMID 21280222, 34732716]; RPS19 (BioGRID) [PMID 21280222].
SOX2 interacts with RPS20 (BioGRID) [PMID 21280222]; RPS21 (BioGRID) [PMID 34732716]; RPS27A (BioGRID) [PMID 34732716]; RPS3 (BioGRID) [PMID 21280222]; RPS3A (BioGRID) [PMID 21280222]; RPS4X (BioGRID) [PMID 21280222]; RPS4Y1 (BioGRID) [PMID 34732716]; RPS6 (BioGRID) [PMID 21280222]; RPSA (BioGRID) [PMID 34732716]; RRP1 (BioGRID) [PMID 34732716]; RRP12 (IntAct/BioGRID) [PMID 35140242]; RRP15 (IntAct/BioGRID) [PMID 35140242]; RRP1B (IntAct/BioGRID) [PMID 35140242]; RRP9 (BioGRID) [PMID 34732716]; RSL1D1 (IntAct/BioGRID) [PMID 34732716, 35140242]; RSPH10B2 (BioGRID) [PMID 34732716]; RSPO2 (BioGRID) [PMID 34732716]; RTCB (BioGRID) [PMID 34732716]; RTN4 (BioGRID) [PMID 34732716]; RUNX1 (IntAct/BioGRID) [PMID 23667531]; RUNX2 (BioGRID) [PMID 34732716]; RUVBL1 (BioGRID) [PMID 21532573]; RUVBL2 (BioGRID) [PMID 21532573]; RYR1 (BioGRID) [PMID 34732716]; S100A16 (BioGRID) [PMID 34732716].
SOX2 interacts with SALL1 (IntAct/BioGRID) [PMID 21532573, 35140242]; SALL2 (IntAct/BioGRID) [PMID 21532573, 24726434]; SALL3 (BioGRID) [PMID 21532573]; SAMD4B (IntAct/BioGRID) [PMID 23667531]; SAP130 (IntAct/BioGRID) [PMID 23667531, 28794006, 35140242]; SART3 (IntAct/BioGRID) [PMID 23667531, 34732716]; SATB1 (IntAct/BioGRID) [PMID 28794006, 35140242]; SATB2 (IntAct/BioGRID) [PMID 35140242]; SCD5 (BioGRID) [PMID 34732716]; SCEL (BioGRID) [PMID 34732716]; SCFD1 (IntAct/BioGRID) [PMID 23667531]; SCRN2 (IntAct/BioGRID) [PMID 28514442, 33961781]; SCYL2 (IntAct/BioGRID) [PMID 23667531]; SDAD1 (BioGRID) [PMID 34732716]; SDCBP (BioGRID) [PMID 34732716]; SEC16A (IntAct/BioGRID) [PMID 23667531]; SEC23A (BioGRID) [PMID 34732716]; SEMA3B (BioGRID) [PMID 34732716]; SEMA3C (BioGRID) [PMID 34732716]; SEMG1 (BioGRID) [PMID 34732716]; SEMG2 (BioGRID) [PMID 34732716]; SENP3 (IntAct/BioGRID) [PMID 23667531]; SEPHS1 (BioGRID) [PMID 26186194]; SEPSECS (IntAct/BioGRID) [PMID 23667531]; SEPTIN2 (BioGRID) [PMID 34732716].
SOX2 interacts with SEPTIN7 (BioGRID) [PMID 34732716]; SEPTIN8 (BioGRID) [PMID 34732716]; SERBP1 (BioGRID) [PMID 34732716]; SERPINA1 (BioGRID) [PMID 34732716]; SERPINA12 (BioGRID) [PMID 34732716]; SERPINB1 (IntAct/BioGRID) [PMID 26186194, 28514442, 33961781]; SERPINB12 (BioGRID) [PMID 34732716]; SERPINB13 (BioGRID) [PMID 34732716]; SERPINB2 (BioGRID) [PMID 34732716]; SERPINB5 (BioGRID) [PMID 34732716]; SERPINB7 (BioGRID) [PMID 34732716]; SERPINB8 (BioGRID) [PMID 34732716]; SERPINC1 (BioGRID) [PMID 34732716]; SERPINE1 (BioGRID) [PMID 34732716]; SERPINF1 (BioGRID) [PMID 34732716]; SET (IntAct/BioGRID) [PMID 23667531]; SETD2 (IntAct/BioGRID) [PMID 23667531]; SETD7 (BioGRID) [PMID 25042802]; SFN (BioGRID) [PMID 34732716]; SGO2 (IntAct/BioGRID) [PMID 23667531]; SH3BGRL2 (BioGRID) [PMID 34732716]; SHCBP1 (IntAct/BioGRID) [PMID 23667531]; SHFL (BioGRID) [PMID 34732716]; SHISA6 (BioGRID) [PMID 34732716]; SIN3A (BioGRID) [PMID 21532573].
SOX2 interacts with SIN3B (IntAct/BioGRID) [PMID 23667531]; SIPA1L1 (BioGRID) [PMID 34732716]; SIPA1L2 (BioGRID) [PMID 34732716]; SIPA1L3 (BioGRID) [PMID 34732716]; SIX4 (IntAct/BioGRID) [PMID 28794006, 35140242]; SLAIN2 (BioGRID) [PMID 34732716]; SLC25A1 (BioGRID) [PMID 34732716]; SLC25A10 (BioGRID) [PMID 34732716]; SLC25A11 (BioGRID) [PMID 34732716]; SLC25A12 (BioGRID) [PMID 34732716]; SLC25A5 (BioGRID) [PMID 21280222]; SLC25A6 (BioGRID) [PMID 34732716]; SLC2A1 (BioGRID) [PMID 34732716]; SLC45A2 (BioGRID) [PMID 34732716]; SLFN11 (IntAct/BioGRID) [PMID 23667531]; SLFN5 (IntAct/BioGRID) [PMID 23667531]; SLTM (BioGRID) [PMID 21280222]; SMARCA2 (IntAct/BioGRID) [PMID 23667531, 28794006, 35140242]; SMARCA4 (IntAct/BioGRID) [PMID 28794006, 35140242]; SMARCA5 (BioGRID) [PMID 21280222, 21532573]; SMARCB1 (IntAct/BioGRID) [PMID 21532573, 23667531, 35140242]; SMARCC1 (IntAct/BioGRID) [PMID 21532573, 28794006, 35140242]; SMARCC2 (IntAct/BioGRID) [PMID 21532573, 34591642, 35140242]; SMARCD1 (IntAct/BioGRID) [PMID 21532573, 35140242]; SMARCD2 (IntAct/BioGRID) [PMID 35140242].
SOX2 interacts with SMARCE1 (IntAct/BioGRID) [PMID 28794006, 35140242]; SMC1A (IntAct/BioGRID) [PMID 28794006, 35140242]; SMC2 (IntAct/BioGRID) [PMID 23667531]; SMC3 (IntAct/BioGRID) [PMID 23667531, 28794006, 35140242]; SMCHD1 (IntAct/BioGRID) [PMID 35140242]; SMG6 (IntAct/BioGRID) [PMID 23667531]; SNAP23 (BioGRID) [PMID 34732716]; SNRPA1 (BioGRID) [PMID 34732716]; SNRPB (BioGRID) [PMID 34732716]; SNRPB2 (BioGRID) [PMID 34732716]; SNRPD2 (BioGRID) [PMID 34732716]; SNX18 (BioGRID) [PMID 34732716]; SOX1 (BioGRID) [PMID 30442713, 34732716]; SOX14 (IntAct/BioGRID) [PMID 26186194, 28514442, 33961781, 34732716]; SOX21 (IntAct/BioGRID) [PMID 26186194, 28514442, 30442713, 33961781, 34732716]; SOX3 (BioGRID) [PMID 30442713]; SOX5 (BioGRID) [PMID 21532573]; SOX6 (IntAct/BioGRID) [PMID 23667531]; SOX8 (BioGRID) [PMID 21532573]; SP2 (IntAct/BioGRID) [PMID 23667531]; SPATS2 (BioGRID) [PMID 34732716]; SPATS2L (BioGRID) [PMID 34732716]; SPECC1L (BioGRID) [PMID 21280222]; SPEN (IntAct/BioGRID) [PMID 23667531, 28794006]; SPINK5 (BioGRID) [PMID 34732716].
SOX2 interacts with SPTB (BioGRID) [PMID 34732716]; SPTBN1 (IntAct/BioGRID) [PMID 35140242]; SPTBN2 (BioGRID) [PMID 34732716]; SQSTM1 (BioGRID) [PMID 29556337, 31823521, 34732716]; SRP14 (BioGRID) [PMID 34732716]; SRP54 (IntAct/BioGRID) [PMID 23667531]; SRP68 (IntAct/BioGRID) [PMID 23667531]; SRP72 (IntAct/BioGRID) [PMID 23667531, 35140242]; SRPK1 (BioGRID) [PMID 34732716]; SRPK2 (BioGRID) [PMID 34732716]; SRSF4 (IntAct/BioGRID) [PMID 23667531]; SRSF9 (BioGRID) [PMID 34732716]; SS18 (IntAct/BioGRID) [PMID 35140242]; SSB (IntAct/BioGRID) [PMID 23667531, 34732716, 35140242]; SSBP1 (IntAct/BioGRID) [PMID 21280222, 35140242]; SSBP3 (IntAct/BioGRID) [PMID 35140242]; SSRP1 (BioGRID) [PMID 21280222]; SSX2 (BioGRID) [PMID 35140242]; SSX2B (BioGRID) [PMID 35140242]; SSX2IP (BioGRID) [PMID 34732716]; ST7 (BioGRID) [PMID 34732716]; ST7L (BioGRID) [PMID 34732716]; STAG2 (BioGRID) [PMID 28794006]; STAU1 (BioGRID) [PMID 21280222, 34732716]; STAU2 (BioGRID) [PMID 34732716].
SOX2 interacts with STIP1 (BioGRID) [PMID 34732716]; STOM (BioGRID) [PMID 34732716]; STRAP (BioGRID) [PMID 34732716]; STT3B (BioGRID) [PMID 34732716]; SUGP2 (IntAct/BioGRID) [PMID 23667531]; SUMO1 (IntAct/BioGRID) [PMID 25416956, 31515488]; SUMO2 (BioGRID) [PMID 34732716]; SUN2 (BioGRID) [PMID 34732716]; SUPT16H (BioGRID) [PMID 21280222, 21532573]; SUPT5H (IntAct/BioGRID) [PMID 23667531, 26186194]; SUPV3L1 (BioGRID) [PMID 34732716]; TACSTD2 (BioGRID) [PMID 34732716]; TAF15 (BioGRID) [PMID 21280222, 34732716]; TAF2 (IntAct/BioGRID) [PMID 23667531]; TAF6L (IntAct/BioGRID) [PMID 23667531]; TAGLN2 (BioGRID) [PMID 34732716]; TALDO1 (BioGRID) [PMID 34732716]; TARBP2 (BioGRID) [PMID 34732716]; TARDBP (BioGRID) [PMID 34732716]; TBL1X (IntAct/BioGRID) [PMID 35140242]; TBL1XR1 (BioGRID) [PMID 21532573]; TBL2 (BioGRID) [PMID 34732716]; TBL3 (BioGRID) [PMID 34732716]; TBX2 (BioGRID) [PMID 23674600]; TBX3 (IntAct/BioGRID) [PMID 23667531].
SOX2 interacts with TCF12 (IntAct/BioGRID) [PMID 23667531]; TCF20 (IntAct/BioGRID) [PMID 28794006, 35140242]; TCF3 (BioGRID) [PMID 21532573, 29383478]; TCF7L2 (BioGRID) [PMID 28794006]; TCP1 (BioGRID) [PMID 34732716]; TEAD1 (IntAct/BioGRID) [PMID 21532573, 35140242]; TECR (BioGRID) [PMID 34732716]; TEKT1 (BioGRID) [PMID 34732716]; TENT2 (IntAct/BioGRID) [PMID 23667531]; TET2 (IntAct/BioGRID) [PMID 35140242]; TEX10 (IntAct/BioGRID) [PMID 23667531]; TF (BioGRID) [PMID 34732716]; TFAM (IntAct/BioGRID) [PMID 34732716, 35140242]; TFAP2A (BioGRID) [PMID 28794006]; TFAP4 (IntAct/BioGRID) [PMID 28794006, 35140242]; TFE3 (IntAct/BioGRID) [PMID 35140242]; TFIP11 (BioGRID) [PMID 34732716]; TGFB1 (BioGRID) [PMID 34732716]; TGM5 (BioGRID) [PMID 34732716]; THBS1 (IntAct/BioGRID) [PMID 23667531]; THRAP3 (BioGRID) [PMID 21280222]; TIA1 (IntAct/BioGRID) [PMID 23667531]; TIAL1 (IntAct/BioGRID) [PMID 23667531]; TIPARP (BioGRID) [PMID 35439318]; TKT (BioGRID) [PMID 34732716].
SOX2 interacts with TLE1 (IntAct/BioGRID) [PMID 28794006, 35140242]; TLE3 (IntAct/BioGRID) [PMID 28794006, 35140242]; TLE5 (IntAct/BioGRID) [PMID 35140242]; TMED10 (BioGRID) [PMID 34732716]; TMEM109 (BioGRID) [PMID 34732716]; TMOD3 (BioGRID) [PMID 21280222]; TMPO (BioGRID) [PMID 21280222]; TNPO1 (IntAct/BioGRID) [PMID 23667531]; TNPO3 (IntAct/BioGRID) [PMID 23667531]; TNRC18 (IntAct/BioGRID) [PMID 23667531]; TNRC6A (BioGRID) [PMID 34732716]; TNS4 (BioGRID) [PMID 34732716]; TOLLIP (BioGRID) [PMID 34732716]; TOM1 (BioGRID) [PMID 34732716]; TOP1 (IntAct/BioGRID) [PMID 35140242]; TOR4A (BioGRID) [PMID 34732716]; TP63 (BioGRID) [PMID 28794006]; TP73 (IntAct/BioGRID) [PMID 23667531]; TPI1 (BioGRID) [PMID 34732716]; TPMT (BioGRID) [PMID 34732716]; TPT1 (BioGRID) [PMID 34732716]; TRA2B (BioGRID) [PMID 34732716]; TRAP1 (BioGRID) [PMID 34732716]; TRERF1 (IntAct/BioGRID) [PMID 23667531]; TREX2 (BioGRID) [PMID 34732716].
SOX2 interacts with TRIM24 (IntAct/BioGRID) [PMID 28794006, 35140242]; TRIM26 (IntAct/BioGRID) [PMID 23667531, 34732716]; TRIM29 (BioGRID) [PMID 34732716]; TRIM33 (IntAct/BioGRID) [PMID 23667531]; TRIM56 (BioGRID) [PMID 34732716]; TRIOBP (BioGRID) [PMID 34732716]; TRIP12 (BioGRID) [PMID 34732716]; TRMT1L (BioGRID) [PMID 34732716]; TRMT61A (BioGRID) [PMID 34732716]; TRPS1 (IntAct/BioGRID) [PMID 28794006, 35140242]; TSHZ3 (IntAct/BioGRID) [PMID 23667531]; TSPYL1 (IntAct/BioGRID) [PMID 23667531]; TTC3 (BioGRID) [PMID 34732716]; TTR (BioGRID) [PMID 34732716]; TUBA1A (IntAct/BioGRID) [PMID 23667531]; TUBA1B (BioGRID) [PMID 34732716]; TUBA4A (IntAct/BioGRID) [PMID 23667531, 34732716]; TUBB2A (IntAct/BioGRID) [PMID 23667531]; TUBB3 (IntAct/BioGRID) [PMID 23667531]; TUBB8 (IntAct/BioGRID) [PMID 23667531]; TUBG1 (IntAct/BioGRID) [PMID 23667531]; TUT1 (IntAct/BioGRID) [PMID 23667531]; TUT7 (BioGRID) [PMID 34732716]; TWIST1 (BioGRID) [PMID 21532573]; TWNK (IntAct/BioGRID) [PMID 34732716, 35140242].
SOX2 interacts with TYMP (BioGRID) [PMID 34732716]; UBA1 (BioGRID) [PMID 34732716]; UBE2M (IntAct/BioGRID) [PMID 35140242]; UBE2V1 (BioGRID) [PMID 34732716]; UBR4 (IntAct/BioGRID) [PMID 23667531]; UBR5 (IntAct/BioGRID) [PMID 23667531, 30894683]; UBTF (BioGRID) [PMID 34732716]; UBXN7 (BioGRID) [PMID 34732716]; UCHL3 (BioGRID) [PMID 34732716]; UGP2 (BioGRID) [PMID 34732716]; ULBP3 (BioGRID) [PMID 34732716]; UPF1 (IntAct/BioGRID) [PMID 35140242]; UPF3B (BioGRID) [PMID 34732716]; USP15 (IntAct/BioGRID) [PMID 23667531]; USP24 (IntAct/BioGRID) [PMID 23667531]; USP34 (IntAct/BioGRID) [PMID 23667531, 32783291]; USP44 (BioGRID) [PMID 34732716]; USP7 (IntAct/BioGRID) [PMID 23667531, 34732716]; USP9X (IntAct/BioGRID) [PMID 23667531, 31605775]; UTP14A (IntAct/BioGRID) [PMID 23667531]; UTP15 (BioGRID) [PMID 34732716]; UTP18 (BioGRID) [PMID 34732716]; UTP3 (BioGRID) [PMID 34732716]; UTP6 (BioGRID) [PMID 34732716]; VAPB (BioGRID) [PMID 34732716].
SOX2 interacts with VAT1 (BioGRID) [PMID 34732716]; VPS33A (IntAct/BioGRID) [PMID 23667531]; VPS35 (BioGRID) [PMID 34732716]; VRK1 (IntAct) [PMID 27334688]; VRK3 (BioGRID) [PMID 34732716]; WASHC2A (IntAct/BioGRID) [PMID 23667531]; WDR1 (BioGRID) [PMID 34732716]; WDR26 (IntAct/BioGRID) [PMID 23667531, 28794006]; WDR27 (BioGRID) [PMID 34732716]; WDR3 (IntAct/BioGRID) [PMID 23667531]; WDR36 (BioGRID) [PMID 34732716]; WDR46 (BioGRID) [PMID 34732716]; WDR5 (IntAct/BioGRID) [PMID 29383478, 30089852, 35140242]; WDR82 (BioGRID) [PMID 34732716]; WIZ (IntAct/BioGRID) [PMID 28794006, 35140242]; WRN (BioGRID) [PMID 34732716]; WWP2 (BioGRID) [PMID 34732716]; XPNPEP3 (IntAct/BioGRID) [PMID 34591642, 34732716]; XPO1 (BioGRID) [PMID 19591226]; XPO5 (IntAct/BioGRID) [PMID 23667531]; XRCC1 (BioGRID) [PMID 21280222, 34732716]; XRCC5 (IntAct/BioGRID) [PMID 21280222, 23667531, 35140242]; XRCC6 (BioGRID) [PMID 21280222]; XRN1 (BioGRID) [PMID 34732716]; YAP1 (IntAct/BioGRID) [PMID 35140242].
SOX2 interacts with YBX1 (BioGRID) [PMID 21280222]; YES1 (BioGRID) [PMID 34732716]; YJU2B (BioGRID) [PMID 34732716]; YLPM1 (BioGRID) [PMID 34732716]; YOD1 (BioGRID) [PMID 34732716]; YPEL5 (IntAct/BioGRID) [PMID 23667531]; YTHDC2 (BioGRID) [PMID 34732716]; YTHDF1 (BioGRID) [PMID 34732716]; YTHDF2 (BioGRID) [PMID 34732716]; YWHAE (BioGRID) [PMID 34732716]; YWHAG (BioGRID) [PMID 34732716]; YWHAZ (IntAct/BioGRID) [PMID 23667531]; YY1 (IntAct/BioGRID) [PMID 35140242]; ZBTB10 (IntAct/BioGRID) [PMID 23667531]; ZBTB5 (IntAct/BioGRID) [PMID 23667531]; ZBTB7A (IntAct/BioGRID) [PMID 23667531]; ZC2HC1A (BioGRID) [PMID 34732716]; ZCCHC24 (BioGRID) [PMID 34732716]; ZCCHC8 (IntAct/BioGRID) [PMID 23667531]; ZCCHC9 (BioGRID) [PMID 34732716]; ZDBF2 (IntAct/BioGRID) [PMID 23667531, 34591642]; ZEB1 (BioGRID) [PMID 21532573]; ZEB2 (IntAct/BioGRID) [PMID 23667531]; ZFHX3 (IntAct/BioGRID) [PMID 35140242]; ZFHX4 (IntAct/BioGRID) [PMID 23667531, 35140242].
SOX2 interacts with ZFR (BioGRID) [PMID 34732716]; ZMIZ2 (IntAct/BioGRID) [PMID 35140242]; ZMYM2 (IntAct/BioGRID) [PMID 23667531, 28794006, 34591642]; ZMYND8 (IntAct/BioGRID) [PMID 23667531]; ZNF148 (BioGRID) [PMID 28794006]; ZNF169 (BioGRID) [PMID 34732716]; ZNF185 (BioGRID) [PMID 34732716]; ZNF24 (BioGRID) [PMID 21532573]; ZNF267 (BioGRID) [PMID 34732716]; ZNF281 (IntAct/BioGRID) [PMID 18757296, 28794006, 35140242]; ZNF292 (BioGRID) [PMID 28794006]; ZNF362 (BioGRID) [PMID 28794006]; ZNF384 (IntAct/BioGRID) [PMID 23667531, 28794006]; ZNF462 (IntAct/BioGRID) [PMID 23667531, 35140242]; ZNF512 (IntAct/BioGRID) [PMID 35140242]; ZNF536 (IntAct/BioGRID) [PMID 23667531, 28794006, 35140242]; ZNF608 (IntAct/BioGRID) [PMID 28794006, 35140242]; ZNF609 (IntAct/BioGRID) [PMID 23667531, 35140242]; ZNF638 (BioGRID) [PMID 34732716]; ZNF644 (IntAct/BioGRID) [PMID 23667531, 35140242]; ZNF687 (IntAct/BioGRID) [PMID 23667531]; ZNF71 (BioGRID) [PMID 34732716]; ZNF787 (IntAct/BioGRID) [PMID 23667531].
SOX2 is in a complex with PAX6 (CORUM) [PMID 12923055]; POU2F1 (CORUM) [PMID 12923055]; POU5F1 (CORUM) [PMID 12923055]; VRK1 (CORUM) [PMID 27334688].